Gene set: delusions
Species: Homo sapiens
Database: Harmonizome dataset HPO Gene-Disease Associations
Description: A belief that is pathological and is held despite evidence to the contrary. (Human Phenotype Ontology, HP_0000746)
Link: http://compbio.charite.de/hpoweb/showterm?id=HP:0000746
Set type: phenotype
Association: gene-phenotype associations by mapping disease genes to disease phenotypes
Measurement: association by data aggregation

Genes (18):
- ARSA (arylsulfatase A)
- C9orf72 (C9orf72-SMCR8 complex subunit)
- CPOX (coproporphyrinogen oxidase)
- CYP27A1 (cytochrome P450 family 27 subfamily A member 1)
- DISC2 (disrupted in schizophrenia 2)
- ECM1 (extracellular matrix protein 1)
- EIF2B1 (eukaryotic translation initiation factor 2B subunit alpha)
- EIF2B2 (eukaryotic translation initiation factor 2B subunit beta)
- EIF2B3 (eukaryotic translation initiation factor 2B subunit gamma)
- EIF2B4 (eukaryotic translation initiation factor 2B subunit delta)
- EIF2B5 (eukaryotic translation initiation factor 2B subunit epsilon)
- JPH3 (junctophilin 3)
- PPP2R2B (protein phosphatase 2 regulatory subunit Bbeta)
- PRNP (prion protein (Kanno blood group))
- SNCA (synuclein alpha)
- SNCB (synuclein beta)
- TBP (TATA-box binding protein)
- TBX1 (T-box transcription factor 1)
